Organism: Homo sapiens
Source: DSigDB
Evidence: PubChem bioassay activity

Targets (2):
- GMNN (geminin DNA replication inhibitor): Potency 11.8856 uM
- CBX1 (chromobox 1): Potency 25.1189 uM

Compound: Lercanidipine
